acute leukemia
Saccharomyces cerevisiae S288C, Alliance of Genome Resources disease annotations

A lymphoid leukemia that occurs when a hematopoietic stem cell undergoes malignant transformation into a primitive, undifferentiated cell with abnormal longevity producing large numbers of white blood cells to be produced and enter the blood stream.

Identifier: DOID:12603
Synonyms: stem cell leukaemia; stem cell leukemia
Parent terms: is a lymphoid leukemia
Child terms with annotated genes: acute lymphoblastic leukemia (47); acute biphenotypic leukemia (1)
Evidence codes: ISS sequence or structural similarity

Associated genes (1):
- CUP9 (Cup9p): implicated, ISS based on MEIS1 (Hsa) PMID:25860149

Further genes annotated to more specific terms (47):
- ADP1 (putative ATP-dependent permease ADP1)
- BAS1 (Bas1p)
- BDF1 (chromatin-binding protein BDF1)
- BDF2 (Bdf2p)
- CBF5 (pseudouridine synthase CBF5)
- CDC21 (thymidylate synthase)
- CYC8 (transcription regulator CYC8)
- DFR1 (dihydrofolate reductase)
- DOT1 (histone methyltransferase DOT1)
- EMI2 (putative glucokinase)
- EMP70 (Emp70p)
- EST2 (telomerase reverse transcriptase)
- GCY1 (glycerol 2-dehydrogenase (NADP(+)) GCY1)
- GLK1 (glucokinase)
- GLR1 (glutathione-disulfide reductase GLR1)
- GLT1 (glutamate synthase (NADH))
- GRE3 (trifunctional aldehyde reductase/xylose reductase/glucose 1-dehydrogenase (NADP(+)))
- GTT2 (glutathione transferase GTT2)
- HAM1 (nucleoside triphosphate pyrophosphohydrolase HAM1)
- HDA1 (histone deacetylase HDA1)
- HHO1 (histone H1)
- HXK1 (hexokinase 1)
- HXK2 (hexokinase 2)
- JHD1
- MET12 (methylenetetrahydrofolate reductase (NAD(P)H) MET12)
- MET13 (methylenetetrahydrofolate reductase (NAD(P)H) MET13)
- MHT1 (S-adenosylmethionine-homocysteine S-methyltransferase MHT1)
- NGK1 (hexokinase)
- NUP100 (FG-nucleoporin NUP100)
- NUP116 (FG-nucleoporin NUP116)
- NUP145 (nucleocytoplasmic transporter NUP145)
- PGI1 (glucose-6-phosphate isomerase)
- RAD10 (DNA repair protein RAD10)
- RAD3 (TFIIH/NER complex ATP-dependent 5'-3' DNA helicase subunit RAD3)
- RPD3 (histone deacetylase RPD3)
- RPL10 (60S ribosomal protein uL16 RPL10)
- RPL11A (60S ribosomal protein uL5 RPL11A)
- RPL11B (60S ribosomal protein uL5 RPL11B)
- RPL5 (60S ribosomal protein uL18 RPL5)
- SME1 (mRNA splicing protein SME1)
- STE4 (G protein subunit beta)
- STE6 (ATP-binding cassette a-factor transporter STE6)
- TEP1 (putative phosphatidylinositol-3,4,5-trisphosphate 3-phosphatase)
- TMN2 (Tmn2p)
- YCF1 (ATP-binding cassette glutathione S-conjugate transporter YCF1)
- YJR096W (aldo-keto reductase superfamily protein)
- YPR1 (trifunctional aldehyde reductase/carbonyl reductase (NADPH)/glucose 1-dehydrogenase (NADP(+)) YPR1)
